Organism: Homo sapiens
Source: Enrichr library Rare Diseases AutoRIF Gene Lists
Set type: genes associated with a disease
Resource: https://amp.pharm.mssm.edu/geneshot/

Genes (112):
AFP, AMER1, AMH, APC, BAD, BAX, BCL2, BCR, BDNF, BIRC5, BRAF, BRCA1, BRCA2, CASP3, CCN2, CCND1, CD14, CD34, CD4, CD44, CD99, CDKN1A, CDKN1C, CDKN2A, CEACAM5,
CEBPA, CITED1, CTCF, CTNNB1, CYP19A1, DAO, DICER1, DIS3L2, DROSHA, EFS, EGF, EGFR, EGR1, EPCAM, ERBB2, EWSR1, FH, FLI1, FLT3, FOS, FSHB, GAN, GATA4, GPC3, HLA-A,
HLA-DRB1, HRAS, IGF1R, IGF2, INA, INS, KCNQ1, KIT, KRAS, KY, MKI67, MTOR, MYC, MYCN, MYH11, MYOD1, NODAL, NPHS1, NPHS2, NPM1, NR0B1, NR5A1, NUCLEOLIN, PAX2, PAX3,
PAX6, PAX8, PCNA, PKD2, PML, POLE, POR, PTEN, PTER, PTS, RARA, RB1, REN, RET, RHO, RUNX1, SCT, SF1, SIX2, SMARCB1, SOX10, SOX9, SP1, SRY, STAT3,
SYNPO, TCF3, TERT, TGFB1, TNF, TOP2A, TP53, VEGFA, VHL, WNT4, WT1, WTAP

Gene set: Wilms' tumor
